Organism: Mus musculus (genes given as human orthologs)
Source: Harmonizome
observed phenotypes of transgenic mice collected from mouse phenotyping studies

RXRA (absent sublingual duct; absence of the canals that drain the sublingual gland (Mammalian Phenotype Ontology, MP_0010720))
BCL2, FGFR2, HSD11B2, NPHP3, NPHS1, WWTR1 (dilated distal convoluted tubules; stretched or widened aperture of the luminal space of the convoluted portion of the duct system of the nephron between the ascending portion of the loop of Henle and the collecting duct system in the kidney cortex (Mammalian Phenotype Ontology, MP_0009051))
CDKN2A (increased small lymphocytic lymphoma incidence; higher than normal incidence of lymphocytic leukemia where the lymphocytes are not increased in the peripheral blood, but lymph nodes are enlarged and other lymphoid tissue or bone marrow is infiltrated by small lymphocytes (Mammalian Phenotype Ontology, MP_0009319))
CALCB, KCNK6 (increased systemic vascular resistance; increase in the normal force opposing blood flow in the peripheral blood vessels (Mammalian Phenotype Ontology, MP_0004878))
CDKN1A, FOXN1 (decreased lymphoma incidence; less than the expected number of neoplasms characterized by a proliferation of malignant lymphocytes in lymphoid tissue in a specific population in a given time period (Mammalian Phenotype Ontology, MP_0010268))
ADIPOQ, PTGIR (vascular restenosis; recurrence of a narrowing or constriction of a blood vessel following surgical or mechanical removal or reduction of a previous narrowing (Mammalian Phenotype Ontology, MP_0005413))
CD4, NFKB1, THEMIS, TNFRSF1A, TRAF3 (impaired humoral immune response; impaired response of the immune system that mediates secreted antibodies produced in B cells (Mammalian Phenotype Ontology, MP_0020154))
CASP4, IL1A, IL22, TNF (decreased circulating interleukin-1 alpha level; reduction in the amount in the blood of an interleukin-1 subtype that occurs as a membrane-bound pro-protein form that is cleaved by proteases to form a secreted mature form; both membrane-bound and secreted forms of interleukin-1alpha are biologically active (Mammalian Phenotype Ontology, MP_0008639))
PKP3 (abnormal hair medulla air spaces; air spaces between septa-forming cells of hair medulla are larger or smaller than normal (Mammalian Phenotype Ontology, MP_0008768))
CHD7, EGFR (long snout)
JPH1, SYPL2, TRDN (abnormal skeletal muscle fiber triad morphology; any structural anomaly of the skeletal muscle fiber structure comprised of the transverse tubule and the two associated terminal cisternae; each fiber normally has thousands of triads (Mammalian Phenotype Ontology, MP_0009411))
TMEM64, WWP1 (enhanced osteoblast differentiation; increased ability or increased rate of production of skeletogenic cells that secrete osteoid, are capable of producing mineralized (hydroxyapatite) matrix, are located adjacent to or within osteoid tissue, and arise from the transformation of a preosteoblast cell (Mammalian Phenotype Ontology, MP_0011710))
BRCA1, CAV1, CDH3, RB1 (mammary gland duct hyperplasia; overdevelopment or increased size, usually due an increased number of cells of the tubular structure running from the nipple to the alveoli clusters in the mammary gland (Mammalian Phenotype Ontology, MP_0001885))
INHBA, MSTN, PLIN1, SGCB (increased gastrocnemius weight; increase in the weight of the two-headed large muscle of the posterior portion of the lower hindleg, the most superficial of the calf muscles (Mammalian Phenotype Ontology, MP_0009421))
LMNA (calcified thoracic aorta)
SCD, TGFA, TWIST2 (small meibomian gland; decreased size of the meibum-secreting modified lobulated sebaceous glands located at the rim of the eyelids inside the tarsal plate (Mammalian Phenotype Ontology, MP_0013388))
CAV1, CBY1 (increased lung elastance; faster ability of the lung to recoil toward its resting dimensions upon removal of pressure without disruption, usually expressed as the unit volume of change in the lung per unit of decreased pressure change; the reciprocal of compliance (Mammalian Phenotype Ontology, MP_0011044))
AR, DHH, FGF9, NR0B1 (abnormal peritubular myoid cell morphology; any structural anomaly of the flattened smooth myoepithelial cells of mesodermal origin that lie just outside the basal lamina of the seminiferous tubule (Mammalian Phenotype Ontology, MP_0006420))
ACVR1, EXT1 (increased osteochondroma incidence; greater than the expected number of a benign cartilagenous neoplasm that consists of a pedicle of normal bone capped by a region of proliferating cartilage cells, occurring in a specific population in a given time period; osteochondroma is most often associated with one or more of the long bones (Mammalian Phenotype Ontology, MP_0010079))
RORA (increased interleukin-1 secretion; increase in the production or release of a soluble factor produced by monocytes, macrophages and other cells, which activates T-lymphocytes and potentiates their response to mitogens or antigens (Mammalian Phenotype Ontology, MP_0008651))
NKX3-1 (decreased ductal branching in the palatine gland; fewer branches and distal tips of the vesicles of the palatine gland (Mammalian Phenotype Ontology, MP_0000616))
EDA, TRAF6 (absent eccrine glands; absence of the coiled tubular glands situated on the digits and footpads of the paws of rodents, and both in the histologically thick skin of the palmar and plantar surfaces and in the thin skin that covers most of the rest of the body in humans (Mammalian Phenotype Ontology, MP_0000577))
ABHD12, ABHD5, LMF1, LPIN1 (decreased triglyceride lipase activity; reduced ability to catalyze the reaction: triacylglycerol + H2O = diacylglycerol + a fatty acid anion (Mammalian Phenotype Ontology, MP_0011582))
HR, ZDHHC21 (dilated hair follicle infundibulum; the luminal space of the hair follicle infundibulum is increased in volume or area, sometimes with an increase of contained fluid or sebum (Mammalian Phenotype Ontology, MP_0010683))
PPIF, SHC1 (decreased cellular sensitivity to hydrogen peroxide; reduced incidence of cell death following exposure to hydrogen peroxide (Mammalian Phenotype Ontology, MP_0008407))
CD247, IL17A, IL17F, IL2RG, IL7R, LAT (absent gamma-delta t cells; absence of immature or mature T cells expressing an gamma-delta T cell receptor complex (Mammalian Phenotype Ontology, MP_0008348))
PEPD (abnormal testis interstitial tissue morphology; any structural anomaly of the delicate connective tissue stroma that separates the seminiferous tubules and contains clusters of endocrine Leydig cells which secrete testosterone (Mammalian Phenotype Ontology, MP_0011416))
GJB6, MED11, NOS1AP, SOBP, TRPA1 (decreased threshold for auditory brainstem response; reduction in the value at which one or more sound frequencies or broadband clicks first elicits a recordable response generated by electrical activity of neurons in the ascending auditory system (Mammalian Phenotype Ontology, MP_0011968))
PTK2, RAMP2 (abnormal vitelline artery morphology; any structural anomaly of the paired arteries that carry blood to the yolk sac from the dorsal aorta; the vitelline arteries give rise to the celiac artery, superior mesenteric artery, and inferior mesenteric artery in the adult (Mammalian Phenotype Ontology, MP_0010664))
LY6E (failure of adrenal epinephrine secretion; inability of adrenal gland to deliver epinephrine into the blood stream (Mammalian Phenotype Ontology, MP_0001740))

Collection: MPO Gene-Phenotype Associations
